Organism: Homo sapiens
Source: Probes & Drugs

Targets (4):
- ALDH1A1 (aldehyde dehydrogenase 1 family member A1): biochemical pActivity 4.5
- HPGD (15-hydroxyprostaglandin dehydrogenase): biochemical pActivity 4.55
- HSD17B10 (hydroxysteroid 17-beta dehydrogenase 10): biochemical pActivity 4.7
- KDM4E (lysine demethylase 4E): biochemical pActivity 4.5

Compound: CRESOPIRINE
